Gene list: u4 snrnp
Species: Homo sapiens
Database: Harmonizome dataset COMPARTMENTS Text-mining Protein Localization Evidence Scores
Description: A ribonucleoprotein complex that contains small nuclear RNA U4. (Gene Ontology, GO_0005687)
Set type: cellular component
Association: protein-cellular component associations from automated text-mining of biomedical literature
Measurement: association by text-mining

Genes (17):
EFTUD2, PRPF3, SNRPD2, DDX23, NOP58, SART3, USP4, NOP56, NOL3, SNRPD1, PRPF19, BUB1, HNRNPA1, CBS, HNRNPC, TUBA1A, FGF2
